positive regulation of programmed cell death (GO:0043068)
Mus musculus, miEAA, GO Annotations indirect mature

microRNAs (40):
mmu-let-7c-5p, mmu-miR-106b-5p, mmu-miR-10b-5p, mmu-miR-1195, mmu-miR-1199-5p, mmu-miR-124-3p, mmu-miR-125b-5p, mmu-miR-128-3p, mmu-miR-139-5p, mmu-miR-155-5p, mmu-miR-17-5p, mmu-miR-181a-5p, mmu-miR-1896, mmu-miR-19a-3p, mmu-miR-1a-3p, mmu-miR-205-5p, mmu-miR-206-3p, mmu-miR-20a-5p, mmu-miR-210-5p, mmu-miR-214-3p, mmu-miR-221-3p, mmu-miR-23a-3p, mmu-miR-291a-3p, mmu-miR-291b-3p, mmu-miR-294-3p,
mmu-miR-295-3p, mmu-miR-296-3p, mmu-miR-298-5p, mmu-miR-302d-3p, mmu-miR-3082-5p, mmu-miR-3089-5p, mmu-miR-30e-5p, mmu-miR-344d-3p, mmu-miR-344e-3p, mmu-miR-351-5p, mmu-miR-369-3p, mmu-miR-374b-5p, mmu-miR-410-3p, mmu-miR-5135, mmu-miR-9-5p
